Fatty acid biosynthesis
Homo sapiens, Enrichr library BioPlanet 2019

Set type: genes taking part in a curated pathway
Resource: https://tripod.nih.gov/bioplanet/

Genes (25):
- ACAA2 (acetyl-CoA acyltransferase 2)
- ACACA (acetyl-CoA carboxylase alpha)
- ACACB (acetyl-CoA carboxylase beta)
- ACLY (ATP citrate lyase)
- ACSL1 (acyl-CoA synthetase long chain family member 1)
- ACSL3 (acyl-CoA synthetase long chain family member 3)
- ACSL4 (acyl-CoA synthetase long chain family member 4)
- ACSL5 (acyl-CoA synthetase long chain family member 5)
- ACSL6 (acyl-CoA synthetase long chain family member 6)
- ACSS2 (acyl-CoA synthetase short chain family member 2)
- DECR1 (2,4-dienoyl-CoA reductase 1)
- ECH1 (enoyl-CoA hydratase 1)
- ECHDC1 (ethylmalonyl-CoA decarboxylase 1)
- ECHDC2 (enoyl-CoA hydratase domain containing 2)
- ECHDC3 (enoyl-CoA hydratase domain containing 3)
- ECHS1 (enoyl-CoA hydratase, short chain 1)
- FASN (fatty acid synthase)
- HADH (hydroxyacyl-CoA dehydrogenase)
- MCAT (malonyl-CoA-acyl carrier protein transacylase)
- MECR (mitochondrial trans-2-enoyl-CoA reductase)
- OLAH (oleoyl-ACP hydrolase)
- OXSM (3-oxoacyl-ACP synthase, mitochondrial)
- PC (pyruvate carboxylase)
- PECR (peroxisomal trans-2-enoyl-CoA reductase)
- SCD (stearoyl-CoA desaturase)
